# PMC10915952__F2

Organism: Homo sapiens
Source: Harmonizome dataset PFOCR Pathway Figure Associations 2024
Set type: pathway
Association: protein-pathway associations extracted from figures in published literature
Measurement: association by literature curation

Small molecule compounds inducing the osteogenic differentiation of mesenchymal stem cells (Pathway Figure Optical Character Recognition, )

Genes (8):
LRP5 SMAD5 SMAD1 APC DKK1 LRP6 CTNNB1 RUNX2

Study: PMC10915952
Link: https://pfocr.wikipathways.org/figures/PMC10915952__F2.html
